Organism: Saccharomyces cerevisiae S288C
Source: Gene Ontology annotations
Aspect: biological process
Evidence codes: IBA biological aspect of ancestor

Genes annotated directly (1):
- TEP1 (putative phosphatidylinositol-3,4,5-trisphosphate 3-phosphatase): involved in, IBA

GO term: regulation of phosphatidylinositol 3-kinase/protein kinase B signal transduction
Any process that modulates the frequency, rate or extent of phosphatidylinositol 3-kinase/protein kinase B signal transduction.
Identifier: GO:0051896
Synonyms: regulation of phosphatidylinositol 3-kinase signaling/protein kinase B signal transduction; regulation of PI3K-PKB/Akt pathway; regulation of PI3K/Akt signal transduction; regulation of PI3K/PKB signal transduction
Parent terms: is a regulation of intracellular signal transduction
Regulates: regulates phosphatidylinositol 3-kinase/protein kinase B signal transduction
